Gene list: Malignant Pleural Mesothelioma
Species: Homo sapiens
Database: Harmonizome dataset DisGeNET Gene-Disease Associations
Description: A pleural cancer that has_material_basis_in mesothelium cells. (Human Disease Ontology, DOID_7474)
Link: https://www.disgenet.org/browser/0/1/0/C0812413
Set type: disease
Association: gene-disease associations curated from genetic association studies
Measurement: genetic association by data aggregation from genome-wide association and other genetic association studies

Genes (377):
ABCB5, ABCC5, ABCG2, ACACA, ACTG2, ADA, ADAM10, ADM, AKT1, ALB, ALCAM, ALDH1A2, ALDH1A3, ALG1, ALK, ALPI, ALPP, ANGPT1, APRT, AQP1, ARHGEF5, ARSA, ASS1, ATIC, ATN1,
AURKA, BAP1, BBS1, BCL2, BDNF, BIN1, BIRC2, BIRC3, BIRC5, BIRC7, BMAL1, BMS1, BRAF, BST1, C1QBP, CACUL1, CALB2, CASP3, CASP8, CASP9, CAV1, CBLL2, CCDC6, CCL2, CCR2,
CD27, CD274, CD28, CD38, CD4, CD44, CD46, CD47, CD70, CD74, CDCA5, CDH2, CDK1, CDK4, CDK7, CDKN1B, CDKN2A, CDKN2B, CEACAM5, CEBPB, CFLAR, CHRNA4, CIB1, CLDN15, CLDN3,
CLDN4, CLIC1, CLIC3, CLIC4, CLOCK, CLTA, CMA1, COL1A2, COX5A, COX8A, CP, CPOX, CRISP2, CSF1R, CTAG1A, CTAG1B, CTLA4, CTNNB1, CUL1, CUL4A, CXCL10, CXCL12, CXCL8, CXCR4, CYP1A1,
DCLK1, DCLK3, DDB2, DDX51, DECR1, DENR, DHFR, DNAJA1, DNER, DNMT1, DPP10, DPP4, EFEMP1, EFNA1, EFNB2, EGF, EGFL7, EGFR, EID1, EIF6, EMX2, EPCAM, EPHA2, EPHB2, EPX,
ERBB2, ESR2, EZH2, F2R, F3, FECH, FEN1, FGFR1, FGFR2, FGFR4, FOLR1, FOLR2, FOSL1, FOXK1, FOXO3, FOXP3, FSD1, FSD1L, FST, FTO, FUS, FZD4, GART, GDE1, GHRH,
GHRHR, GLI1, GORASP1, GSTM1, GSTM2, GUCY2D, HAPLN1, HAVCR1, HAVCR2, HDAC9, HGF, HIF1A, HMGB1, HPSE, HSP90AA1, IAPP, ICAM1, IDO1, IFNA1, IFNA13, IFNA17, IFNA2, IFNB1, IGF1, IGFBP4,
IL18, IL24, IL2RA, IL6, ISG20, ITGA7, JUN, KAZALD1, KCNMA1, KDM6A, KDM6B, KDR, KIF11, KIF23, KRAS, KRT19, L1CAM, LAG3, LBR, LMNA, MAD2L1, MAGT1, MAPK1, MAPK13, MAPK3,
MAPK7, MBD2, MCAM, MCAT, MCTS1, MDK, MDM2, MET, MFAP1, MGMT, MIA, MINDY4, MMP14, MMP2, MMP7, MMP9, MMRN1, MSLN, MST1, MST1R, MT-CO2, MT1A, MT1B, MT1E, MT1F,
MT1G, MT1H, MT1M, MT1X, MT2A, MTA1, MTA2, MTAP, MTDH, MTNR1A, MTNR1B, MTOR, MUC1, MUC16, MUL1, MYC, MYO18B, MYO1A, NAGLU, NAT2, NBAS, NDC80, NF2, NKX2-1, NLRP1,
NOX4, NR1I2, NTS, OSM, PAEP, PAPPA, PARK7, PARP1, PDCD1, PDCD4, PDGFRA, PDGFRB, PDPN, PEA15, PEBP1, PFKFB3, PIK3CA, PIK3CB, PIK3CD, PIK3CG, PKP3, PLAT, PLK1, PLXNA1, POMC,
PPP1R15A, PPP1R2C, PPRC1, PRKAA1, PRKAA2, PRKAB1, PRKN, PROCR, PRSS55, PTGS2, PTPRC, PUF60, RAD23B, RAD50, RAMP2, RAMP3, RARB, RASSF1, RASSF5, RELA, REN, RET, ROR1, ROR2, ROS1,
RRM1, RTN4R, S100A11, S100B, SCN7A, SEMA3C, SEMA6D, SETD2, SETDB1, SFRP4, SFRP5, SIM2, SLC16A1, SLC16A3, SLC16A4, SLC25A16, SLC46A1, SLC52A2, SMARCA2, SMARCB1, SMG1, SMO, SMUG1, SOCS1, SOCS3,
SOD2, SP1, SPHK1, SPHK2, SPP1, SPZ1, SRC, SRGN, SST, SSTR4, ST14, STAT1, STAT3, STMN1, SYT1, TAFAZZIN, TBXAS1, TERT, TGM2, THBD, THBS1, THY1, TIMELESS, TM7SF2, TMPRSS6,
TNC, TNF, TNFSF10, TNIP1, TP53, TPI1, TSHR, TTF1, TUSC2, TWIST1, TYMS, USP22, USP7, VEGFA, VIM, WEE1, WIF1, WNK1, WNT2, WNT7A, WT1, XIAP, XRCC1, YAP1, YBX1,
ZEB1, ZIC1
